Set: Inflammatory Breast Carcinoma
Species: Homo sapiens
Database: Harmonizome dataset DisGeNET Gene-Disease Associations
Link: https://www.disgenet.org/browser/0/1/0/C0853972
Set type: disease
Association: gene-disease associations curated from genetic association studies
Measurement: genetic association by data aggregation from genome-wide association and other genetic association studies

Genes (161):
ADM, AGO2, AGT, AHR, AKT1, ALDH1A1, ALK, APC, APOBEC3B, AREG, ARHGAP24, ARHGEF7, ASCC1, B3GAT1, BAX, BCL2, BLTP2, BRCA1, BRCA2, CAV1, CCN6, CCR7, CD1A, CD274, CD40,
CD44, CD68, CDK2, CKAP4, COL10A1, COL1A1, COL5A1, CPB2, CSF1, CSF1R, CST6, CTNNB1, CTNND1, CTSA, CTSB, CTSV, CXCL14, CXCL8, CXCR4, CYP1B1, DGCR8, DHCR24, DLX4, ECT2, EGF,
EGFR, EIF4G1, ERBB2, ERBB3, ERBB4, ESR1, EZH2, F2R, FGFR1, FOXP3, FTO, GLI1, GLO1, GPRC5A, GPX3, H3-4, HAGH, HDAC6, HGF, HHEX, IDH2, IFITM1, IL10, IL13, IL13RA1,
IL13RA2, IL18, IL6, INPP4B, KDR, KRT18, KRT20, KRT81, LGR5, LMNA, MAP2K7, MARCKS, MCL1, MED15, MMP1, MMP11, MMP12, MMP2, MMP3, MS4A1, MT-CO2, MUC1, MUC4, MYB, MYC,
NES, NFKB1, NFKB2, NHERF1, NOTCH1, NOTCH3, NUSAP1, PAK1, PARP1, PDGFRA, PDGFRB, PGR, PIK3CA, PIK3CB, PIK3CD, PIK3CG, PMAIP1, PPP3CA, PRKCZ, PRLH, PSEN2, PTEN, PTGS2, PTK2, PUM1,
RARRES1, RBM3, REM1, RHO, RHOC, RIPK2, RPE65, S100A7, SCGB1D2, SDC1, SELE, SIAH2, SLIT2, ST14, STAT3, STAT6, SUMO1, TFF1, TGFA, THBD, TJP3, TNF, TNFRSF11B, TNFSF10, TP53,
TP63, TP73, UBE2C, UVRAG, VDR, VEGFA, VIM, WNT1, WNT5A, WWOX, XIAP
